PFOCR Pathways 2023
Organism: Homo sapiens
Source: Enrichr
Each entry lists genes read from a pathway figure of a published paper.

PMC6785638 F5: STAC, FAM20C, HRC, PRKCB, NOS2, PPARGC1A, RORA
PMC4607871 F2: APC, CDK1, BUB3, MCC, CDC20
PMC4940190 F1: LDHA, XBP1, GAPDH-PS15, MTOR, GAPDH, HK2
PMC4609261 F1a: AR, RALA, AKT1, HRAS, MTOR
PMC6008457 F1: GAL, MAG, LOX, MAL, GRAP, GIP, LPA
PMC4609742 F9: MEPCE, ATM, POLI, LARP7, PPM1G
PMC4611285 F1: EGF, STAT1, BAD, STAT3, PDK1, MDM2
PMC4611759 F1: MYD88, TBK1, IRF3, IRAK1, IRAK4, IRF7, TLR7, TLR3
PMC4612381 F6: PDIA3, IL6, XBP1, EDEM1, ATF6, ATF4
PMC4613246 F4: SRC, TBK1, PTEN, PTK6, PDK1
PMC4727329 F7: PIK3CA, TP53, PTEN, IGF1, MTOR
PMC4613517 F1: MAF, KEAP1, CUL3, CUL1, RBX1-PS, RBX1
PMC4613661 F1: NOTCH3, CCND3, CDK6, HEY1, HES1
PMC4613668 F2: BNIP3, ATG4B, RAC1, ULK2, AMBRA1, ATG7, ATG5, ATG12
PMC4613848 F1: LATS1, RAD51, BLM, WRN, CDK2, BRCA2, ATR, ATRIP
PMC4613848 F2: YAP1, LATS1, MST1, CDK2, ATM, ATR, RAF1
PMC4614139 F1: RHEB, PTEN, TSC2, TSC1, PDK1, MTOR
PMC4614824 F1: TBP, SP1, CBS, NHS, TAF4
PMC2731678 F3: DLC1, BAD, ILK, CDH1, PCBP1, RAF1
PMC4615219 F1: TGFB1, SHH, CD151, WNT3A, WNT5A, KLHL27, CCN4, WNT1
PMC3364135 F1: LEF1, CLDN7, EPCAM, SOX2, APC, FHL2, MYC, NANOG
PMC4618289 F1: RHEB, STRADA, NPRL2, NPRL3, PTEN, TSC2, TSC1, DEPDC5
PMC4547497 F2: SYK, CARD9, BCL10, PDC, MALT1
PMC6753625 F1: IL33, IL36A, IL1R1, IL37, TRAF6
PMC4619526 F1: RXRA, CYP27B1, VDR, CYP24A1, CYP2R1, DHCR7
PMC4619615 F7: CDK4, FAS, CDK2, BAX, CDK1
PMC4619950 F3: EPO, STAT1, STAT3, HGF, STAT6, JAK2
PMC4619950 F4: EPO, TPO, STAT1, STAT3, MPL, MMUT, JAK1, JAK2
PMC7892973 F2: MYD88, FNDC5, STAT3, CD81, TRAF6, MTOR, TLR4
PMC4620942 F5: INSR, DIABLO, XIAP, DDIT3, ATF4
PMC3079783 F1: SOCS3, BAD, STAT3, BAX, JAK2
PMC4621122 F8: INSR, DLG1, MYC, MTOR, EGFR, IGF1R
PMC4622601 F1: APC, WIF1, CDH1, PTEN, KRAS, SFRP1
PMC4622660 F1: APC, CAT, MYC, LRP6, AXIN2, LRP5, TANK
PMC4622839 F1: BAD, MLST8, PTEN, RICTOR, PDK1, MTOR
PMC4474402 F5: SNAI2, NFIA, HES1, ELK3, PNN
PMC4623426 F3: SMAD3, SMAD2, TF, SMAD4, TRF, SMAD7
PMC4623426 F4: SMAD3, SMAD2, TF, STAT1, TRF, TRADD, TRAF2, SMAD7
PMC4624194 F1: SRC, EGF, IL6, STAT3, HGF, JAK2
PMC4625494 F1: MB, WAS, TBCD, TBCB, DSCAM
